# TAF5 (chromatin modification protein)

Organism: Saccharomyces cerevisiae
Source: ChIP-Atlas target genes
Method: ChIP-seq peaks within 1 kb of the transcription start site, averaged over public experiments; at most 1,000 genes are listed

Genes ranked by mean peak score (282):
YCR108C, YOL166W-A, YNR077C, YHL049C, YBL111C, YPR202W, YFL064C, YFL068W, YER190C-B, YML133C, YER189W, YRF1-8, YRF1-7, YRF1-6, YRF1-5, YRF1-3, YRF1-1, YLR462W, YEL075C, PTR3, CDC14, YJL047C-A, UBX6, YLL066W-B, ZPR1,
YGR210C, RPL21A, NPL3, CYM1, RPS13, AIM7, ROT2, OM14, YLR162W, RRT15, YFR018C, FAB1, RPL18A, YLR161W, YLR159W, YLR156W, SSA4, YHR218W, TOS4, RPL37A, YER138W-A, CRM1, FES1, YGR067C, YML054C-A,
MET17, DCD1, CRP1, YLR159C-A, YLR157C-C, YLR156C-A, YLR154C-H, ECM11, SOP4, RPS9A, RPS14B, MOT1, YHL015W-A, TPO1, RPS20, SIS1, LST8, YIL092W, RSM25, PRP8, YOR192C-B, YDR034C-D, YDR034C-C, SSA1, ERD2,
EFB1, RPA34, HIT1, VPS73, RPL28, RPL27A, MMS2, MF(ALPHA)2, YPR158C-C, YPR137C-A, YPL257W-B, YPL257W-A, YOL103W-B, YOL103W-A, YML040W, YML039W, YLR256W-A, YLR227W-A, YLR157C-B, YLR157C-A, YJR027W, YJR026W, YGR038C-A, YGR027W-A, YER138C,
YER137C-A, YDR365W-A, YDR261C-D, YDR261C-C, YAR010C, YMR247W-A, RKR1, TAH11, SSC1, CDC26, YIL060W, SNP1, EMG1, SEC59, YDR261W-A, YDR210W-A, YPL199C, RPS12, RPL7B, RPL8A, RPL7A, YOR192C-A, IGD1, RPS11A, RPS22B,
RPS3, HSC82, BTN2, YSF3, THO2, SRV2, GLC7, GOT1, AAT2, STF1, RPP1B, RPL36B, UGO1, RPL27B, HSP78, YBL028C, RPL19B, YGL188C-A, RPS26A, RPL18B, USE1, TRM11, RPL22B, MSI1, HRP1,
RPL9B, RPL21B, YDJ1, RPL4A, MTQ1, YIL134C-A, VHS2, FLX1, YNL162W-A, RPL42A, LCB5, HSP60, RPS8B, AST2, TIM10, SSE1, SSA2, POM33, DFR1, STI1, BUB3, RPS29A, RPL16B, RPL13A, TFA2,
RPS26B, RPL19A, RPL10, MBF1, FMP25, COM2, BUD7, BUD20, AAC3, RPL36A, CMC4, AHA1, RPL1B, RPL1A, MRM2, RPN4, RPL43A, PUF2, RPL32, ROX3, RPS27B, RPS23B, NAT3, ECM12, RPL17A,
HSP42, RPL8B, YER034W, RPS7A, EDC2, RPL41A, SDH9, VRP1, RPP0, RPL2B, RPL3, DSC3, TSR1, RPS29B, ISA1, HSP104, UBC9, UBC5, UBC12, TGL2, SPT7, NUP192, SRF1, RPL41B, YLR030W,
SER1, RPS30B, RPL15A, FYV12, SET4, OLA1, TIM21, RPL26B, LYS9, CBC2, SEN2, RPS16A, RPL13B, BBC1, YGK3, RPL25, RPL23A, TEM1, RPS1B, RHB1, RPS9B, NTC20, RPS11B, FMP23, YLR410W-B,
YLR410W-A, YGR161W-B, YGR161W-A, YFL002W-B, YFL002W-A, YDR210W-B, YCL020W, YCL019W, RPS0B, RPL22A, MSH4, FRE8, BMT6, CPP2, RPL20B, RPL37B, PLM2, PBI1, RPS27A, YGL204C, YGR117C, RPS23A, PEX27, YOR192C-C, YCL021W-A,
CTR3, IRA2, RGM1, YDR261W-B, RPL16A, RPL11B, MRP13
